# GOBP_L_ASPARTATE_IMPORT_ACROSS_PLASMA_MEMBRANE

Organism: Mus musculus
Source: MSigDB 2026.2.Mm, GO biological process

L-aspartate import across plasma membrane

Members (6):
- Slc1a2 (solute carrier family 1 (glial high affinity glutamate transporter), member 2)
- Slc1a4 (solute carrier family 1 (glutamate/neutral amino acid transporter), member 4)
- Slc1a5 (solute carrier family 1 (neutral amino acid transporter), member 5)
- Slc1a1 (solute carrier family 1 (neuronal/epithelial high affinity glutamate transporter, system Xag), member 1)
- Slc1a6 (solute carrier family 1 (high affinity aspartate/glutamate transporter), member 6)
- Slc1a3 (solute carrier family 1 (glial high affinity glutamate transporter), member 3)

Exact source: GO:0140009
